Stat5a (signal transducer and activator of transcription 5A) (part 2 of 7)
Mus musculus, UniBind robust binding sites

Method: ChIP-seq peaks with a well-placed motif match, within 1000 bases of a transcription start site; from most of the collection's experiments

Genes with a site, most supported first, continued:
Arhgef19 H6pd Dffb Cep104 Tnfrsf18 Gm43852 Rbpj Gbp11 Ap5z1 Cyth3 Ing3 Tnpo3 Eif2ak3 ENSMUSG00000101655 Isy1 Mrps25 Trnt1 0610040F04Rik Vgll4 Zfp28 ENSMUSG00000087915 Dmac2 Nosip Prrg2 Mctp2
Ap3s2 ENSMUSG00000097699 Vps33b Gm45838 Tmem126a Gm44907 Tenm4 Lrrc51 Rabep2 Fbxl19 Fgfr2 Ctbp2 Gm45397 Mcf2l Fbxo25 Zfp781a Zfp617 Nacc1 Gcdh Gm45774 Znrf1 Wwox A530010L16Rik ENSMUSG00000111061 Prdm10
Scaper Hmg20a Peak1 Smad3 Rpl4 Zwilch Gm48855 Trip4 Rps27l Mindy2 Wdr72 Amotl2 Gm26962 Nktr Praf2 Otud5 Mmgt1 Pof1b Sytl4 Prps1 Eif5b Txndc9 Npas2 Gm17767 Trak2
Cul3 Phlpp1 Gm20753 Tmem9 Gm26979 Gm9530 Uap1 B230208H11Rik Nf2 ENSMUSG00000049427 Septin8 ENSMUSG00000081098 Fnip1 Gp1ba Coa3 Cntd1 Sox9 1700092K14Rik Asxl2 1110002L01Rik Sptlc2 Gm8557 Hsp90aa1 Gm26912 Ankrd9
Gm48374 Wdr37 Mplkip ENSMUSG00000085603 Cdkal1 Rnf144b ENSMUSG00000113257 D730050B12Rik ENSMUSG00000114639 ENSMUSG00000114836 Gm22661 Ccno Fhit Gm47794 Gm17173 Ap5m1 Chd8 Cmtm5 Rabggta Cpap Sap18 Mir3077 ENSMUSG00000115242 Angpt1 Ttc38
ENSMUSG00000089680 Lima1 Gm49494 Cela1 Krt7 Gm671 Eef2kmt Gm25805 Slc25a1 Abcf3 Gm15760 Psmd2 Gm41517 Wtap Snrpc Gm49861 Rnf5 Prrc2a Gm17705 Ubr2 Fut4-ps1 Mib1 Garem1 ENSMUSG00000088059 Mir1949
Pcdh12 ENSMUSG00000088804 Tmx3 Slc29a2 ENSMUSG00000118345 ENSMUSG00000118330 Smarca2 Mlana Mms19 Ldb1 Pdcd4 Nudt5 Cdc123 Pdss1 ENSMUSG00000069136 Traf1 Rpl35 ENSMUSG00000086881 Dcaf17 Mettl8 Or4f14d Ap4e1 Ckap2l Gm14023 Mir1953
Gm42743 Mov10 ENSMUSG00000078604 Strip1 Vav3 ENSMUSG00000104902 Dnttip2 Elovl6 Gm35986 Gar1 Gtf2b Asph ENSMUSG00000092724 ENSMUSG00000085876 D630039A03Rik Lpar1 Eps15 Dmap1 Gm12861 Fam76a ENSMUSG00000028590 Tnip2 ENSMUSG00000097668 Tlr6 Rbm47
Cxcl5 Hnrnpd Kctd10 Ube3b Rbm19 P2rx7 Rabgef1 Pdap1 Bud31 Hsph1 C1galt1 Tmem229a Rbm28 Klhdc10 Cyren Agk Fkbp14 Aplf E230015B07Rik ENSMUSG00000042087 Kdm5a A930016O22Rik Zfp61 Gm22177 Fam181b
Dctn6 Atp13a1 Gm45546 Mpv17l2 Hsf4 Mon1b Birc3 Vstm5 Zbtb44 Gm31497 Pafah1b2 Gm7435 Adpgk Rab11a Csnk1g1 Ciao2a Gm34829 Topbp1 Nprl2 Cyb561d2 Gm23856 Pdcd6ip Htatsf1 Gm6987 Adhfe1
Ptp4a1 Kansl3 Poglut2 Bivm Rftn2 ENSMUSG00000097649 Gm28100 Ngef Gm37283 ENSMUSG00000086706 Fh1 Flvcr1 ENSMUSG00000090708 Krtap10-33 Gm15122 Tdg Gm17745 ENSMUSG00000112082 Esyt1 Gm29585 Trp53 Phf23 Wdr81 Glod4 Mrm3
Gosr1 Spag9 Dhx58 Ezh1 Nampt Cipc Ptpn21 Gm47980 Ppp2r5c E2f3 Gm40910 Nfil3 Zfp729b Jmy Cgrrf1 ENSMUSG00000061510 Gch1 Ajuba ENSMUSG00000094250 Cln5 ENSMUSG00000092834 Stk24 Sub1 Commd5 Arfgap3
Selenoo Pus7l Irak4 Pcbp2 ENSMUSG00000005983 Ift38 ENSMUSG00000103481 Txndc11 Prkdc Mcm4 Cd47 Rpl24 Gm28037 Mir99ahg Capn15 ENSMUSG00000002250 H2-K2 Tap1 Psmb9 Pex39 Sema6b Vapa Arhgef37 Zfp532 Gm50413
Ehd1 Gm14963 Ankrd22 Smndc1 ENSMUSG00000117768 Csf2ra Abi1 Sardh Usp20 Ciz1 Aqr Rmdn3 Kif16bos Srsf6 Arfgap1 Mecom Mccc1 Mccc1os Khdc4 Gm43714 Atp8b2 Crtc2 Gm20628 H2bc18 Gm43349
Gm16325 8430436N08Rik Stx17 Hsdl2 Cap1 Col16a1 ENSMUSG00000085517 Rps6ka1 Park7 Cyp51 Fgfbp1 Ppat Paics Gm43423 Gm42595 Rnf10 Gm37939 Serpine1 Lamtor4 Zfp12 Rasl11a Gm15408 Coxfa4 Stmp1 Ssbp1
Zfp777 ENSMUSG00000092928 Cbx3 ENSMUSG00000045095 Foxp1 ENSMUSG00000107839 Fbxo46 Nectin2 Nucb1 Gm44686 Pold3 ENSMUSG00000109756 Rrp8 Ilk Tmem265 Dhcr7 Mir3105 Tmem192 Gm45242 Gm25661 ENSMUSG00000090584 Tsnaxip1 Ranbp10 Cyb5b Atmin
Acp5 Nxpe1-ps Gm3126 Zfp949 Tmem115 Vill Oxsr1 Gm14577 Las1l Fam199x Gm15243 ENSMUSG00000102272 Tram2 Lmbrd1 Ptpn18 Stradb Pnkd Gm28040 Golt1a Kiss1 ENSMUSG00000102277 Gm37045 Dennd1b Usf1 Gm37339
Sash1 ENSMUSG00000019865 Vta1 Map3k5 Mrpl54 Nav3 Tmbim4 Tsfm Tcn2 Actr2 ENSMUSG00000087085 Tgtp1 ENSMUSG00000081934 Rad50 Gm12249 Snord118 Cpd Tlcd1 Pex12 Med13 Rnft1 Akap1 Fbxo47 ENSMUSG00000065944 Rundc3a
Acox1 Ten1 C1qtnf1 Qtgal Gm12589 Rps7 Pik3cg Fcf1 Arel1 Tc2n Syne3 Gm48870 Heatr1 Exoc2 ENSMUSG00000056257 Eci3 ENSMUSG00000100760 ENSMUSG00000114828 Gm16578 Zfp708 9330111N05Rik Tmem167 Xrcc4 Cert1 Mrps30
ENSMUSG00000097411 Ncoa4 Rnase10 Gm43766 ENSMUSG00000076928 Bcl2l2 Gm20521 Tm9sf1 Prlr ENSMUSG00000097805 Rad21 Derl1 Rnf139 Gm49356 Foxred2 Ddx17 ENSMUSG00000116041 St6gal1 Abhd10 ENSMUSG00000116846 Mx2 ENSMUSG00000023795 1700010I14Rik Zfp229 Zfp213
Anks1 Cfb Bag6 Ranbp3 Galm ENSMUSG00000117446 Lrpprc Gprasp3 Riok3 Tmco6 Taf7 Gnpda1 Trim36 ENSMUSG00000118116 Gm50416 Ubxn1 Eef1g ENSMUSG00000089993 Gm24610 BC005624 Hnrnpa3 Gm24574 Arhgap1 Zfp408 Chac1
Tyro3 Spata5l1 Trpm7 Mertk Tpx2 Eya2 Tbl1xr1 Tnik BC021767 Gm9353 Gm10636 Rabggtb C9orf72 ENSMUSG00000084828 Aco1 Nipsnap3a Ctnnal1 Akna ENSMUSG00000085835 Txndc12 Zfp69 Rhbdl2 ENSMUSG00000059291 Pla2g2e Mib2
Tmem278 Rheb Hgfac Wdr19 Gm26725 Cnot6l Gm43118 Tchp ENSMUSG00000106913 Gm5050 Micall2 Mios Serbp1 Atg7 Plxnd1 Gm16199 Bcl2l13 Zfp384 Mrpl51 Gpr19 2810454H06Rik Rpl28 Pinlyp Xrcc1 Zfp382
Dpy19l3 1600014C10Rik Gm20449 Vsig10l Klk1b1 Htatip2 Fan1 Gm21057 Rnf169 Swap70 Ccp110 Tufm Fcor Gm39121 Tubgcp3 4931415C17Rik Tlr3 Slc35e1 Gm45778 ENSMUSG00000110459 Def8 4732419C18Rik Gm45866 Agt Mtmr2
Pate1 Mir34b Mir34c Ddx10 Gm15563 ENSMUSG00000100825 Stt3b Gask1a Ccdc22 Gm36995 Uxt A230072C01Rik Gm37275 Tmem169 Pecr Aamp Mff ENSMUSG00000097564 Hdlbp Pam Elk4 Gm34816 Alyref2 ENSMUSG00000094668 4933439K11Rik
Txlnb Nhsl1 Echdc1 ENSMUSG00000110830 Tpd52l1 Gm16364 Ipmk Tpgs1 Glt8d2 Gm48428 Gm34983 Tbc1d15 Gm38289 B4galnt1 ENSMUSG00000111947 ENSMUSG00000077524 Stc2 Rhbdf1 Zfp62 Maml1 Ncor1 Per1 Timm22 Rpl23a Slc13a2
Znhit3 Ska2 Prr11 Mrps23 Snx11 Mrpl10 Lrrc46 Gm11630 Kpna2 Klhl29 Slc7a15 ENSMUSG00000042976 Dtd2 Gemin2 ENSMUSG00000089153 Pnma1 Nqo2 Gm47217 Gm8352 Sema4d Gm48623 Gm7712 Uqcrb Ramacl Gm28557
ENSMUSG00000089972 Polk Gm47850 Itga1 Gm49395 Gm3752 Top2b ENSMUSG00000084722 Nek4 ENSMUSG00000077797 Gm24916 Nisch Parp2 Rpph1 Gm35909 Rictor Rangap1 Gm49513 Ddx23 A930007A09Rik Marf1 Cep20 Gm4521 Zfp148 Itgb5
Ccdc14 Zbtb20 Senp7 Mir155hg Gm49632 Zfp160 Zfp54 Rps2 Snora64 Snora78 ENSMUSG00000090101 ENSMUSG00000118295 Hsf2bp ENSMUSG00000097305 Notch3 Brd2 Gm50336 Fkbpl Gm20461 Vars1 Efhb Tmem232 Gm6276 Srsf7 Ttc39d
Cdc23 Tcerg1 Ticam2 Cep120 Gna14 Scd1 Xpnpep1 Shoc2 Bbip1 Gm37851 Mindy3 Mllt10 Surf2 Surf1 ENSMUSG00000085201 Ppp6c Tnfaip6 ENSMUSG00000086603 Ssb Gm13746 Cdca7 Gm13686 Harbi1 Atg13 Knstrn
Pla2g4f Eif6 Gm16098 Cpne1 Rbm12 Gm28036 Manbal Ada Sys1 Chmp4c Ttc14 Fgf2 Bglap3 Gm37584 Clk2 Cyb561d1 Slc39a8 ENSMUSG00000065463 Fhl5 4930407G08Rik Gm28872 Arhgef10l Mir7021 Tardbp Acot7
Ttll10 Tomm7 Preb Mpv17 Sh3bp2 Sdad1 ENSMUSG00000087786 Nudt9 Gm43545 Sirt4 Gm43788 Anapc7 Cox19 ENSMUSG00000075569 Gm42788 N4bp2l2 Zfp800 Ift56 Tas2r137 ENSMUSG00000101162 Pik3c2g Pyroxd1 Gm44428 Fgfr1op2 Ints13
Myadm Pglyrp1 Megf8 Dyrk1b Paf1 Med29 ENSMUSG00000104113 Mef2a Isg20 Gm44899 ENSMUSG00000110301 Scnn1g Setd1a Lig4 ENSMUSG00000109291 Gtf2e2 ENSMUSG00000049476 Naf1 Cdh1 Il17c Gm26759 Or8g17 Hspa8 Bnip2 Gm28731
Rsl24d1 Poc1a Ifrd2 Gm16343 Mst1r Mlh1 Epm2aip1 Vcpip1 Gm39590 Snhg6 Spata31e2 Gm37354 Cnot11 Ormdl1 Pms1 Gm28778 BC055402 Gm37738 A630001G21Rik Zranb3 R3hdm1 ENSMUSG00000104351 Gm24405 ENSMUSG00000089429 Tatdn3
Nsl1 Rmnd1 Dcph1 Utrn Gm48546 Traf3ip2os1 Cd164 Lims1 Cabin1 Rnf126 ENSMUSG00000112110 Dyrk2 Rpl41 Sptbn1 ENSMUSG00000083017 Slc22a4 Flcn ENSMUSG00000087249 Llgl1 Prpsap2 Specc1 Gm12306 Psmb6 Zfp207 Cbx1
Gm12359 Casc3 Ddx42 Ccdc47 Wipi1 ENSMUSG00000085651 Trim65 Rnf213 Sirt7 Mir6936 Gm48369 Gm48747 Snapc1 Psen1 Gm19605 Atp5mj Itgb8 ENSMUSG00000114091 Akr1e1 ENSMUSG00000094772 Lyst H2bc9 H2bc7 H2ac7 ENSMUSG00000105924
Foxc1 Gm29458 ENSMUSG00000114800 Gm5082 Mylip Gm4211 Rasa1 Tent2 Ap3b1 Gm9776 Gm32351 Pde4d Anxa7 Gm48953 Osgep Apex1 Ear-ps4 Traj1 Gm49747 Cideb Wdfy2 Mir8098 Tgds Tm9sf2 ENSMUSG00000085615
Tyw2 Gm49413 Gm20688 Adsl Mirlet7c-2 Mirlet7b Pfkm Senp1 ENSMUSG00000097150 Hapstr1 Mpv17l Top3b Cdc45 Ufd1 ENSMUSG00000116946 ENSMUSG00000116793 1700007L15Rik Stfa3 ENSMUSG00000095395 ENSMUSG00000105863 Nr1i2 Gramd1c Nfkbiz Tfb1m 1700102H20Rik
Ube2i Atp6v0e Yju2 Gm16712 Washc1 Cox7a2l Ercc3 Igip Spry4 ENSMUSG00000118257 Fgf1 Zfp608 Gm4221 Malt1 Gm23301 Gm50311 Pold4 Slc3a2 ENSMUSG00000086340 Mir7655 Dph7 Traf2 Urm1 Exosc2 Ptges2
Rabepk Nr6a1 Baz2b Rbm45 Gm13874 Eif3m ENSMUSG00000084571 Slc5a12 Gm28183 Ino80 Nusap1 Oip5 Zscan29 Shld1 Gzf1 Fam110a Edem2 Nfs1 Romo1 Epb41l1 Gm14302 Gm20458 Actl6a ENSMUSG00000105297 Tm4sf1
Kpna4 1700028M03Rik Sema4a Txnip Dph5 A930005H10Rik Gm29736 Rpl34 Gm42997 Bcl10 Prkacb Gm24494 Gm22247 Mir1958 Ptpn3 Pgm1 Mknk1 Sf3a3 ENSMUSG00000087575 ENSMUSG00000077323 Snhg12 Gm12982 ENSMUSG00000048406 Gm9768 Sdf4
B3galt6 Gm13648 Cxcl1 Gm42601 Zfp644 Gm28039 Slc49a3 ENSMUSG00000081865 Vps29 Rad9b ENSMUSG00000085433 Ogfod2 Gtf2h3 Eif2b1 Rcc1l B230377A18Rik Fis1 Zkscan1 Gm43037 Zkscan5 Vps50 Sfxn5 Mxd1 ENSMUSG00000097693 1810044D09Rik
Setmar Gm43935 Jagn1 Ncapd2 ENSMUSG00000107946 Leng9 Fbl ENSMUSG00000109015 Map4k1 Eif3k Kmt2b Mir3569 Ntf5 Asb7 Lins1 Lrrc28 Cib1 Gm26862 Mir3102 Cln3 Zfp689 B130055M24Rik Slc67a1 Cars1 ENSMUSG00000086828
Snapc2 Abhd13 Mtus1 Pcm1 Gm45255 Hsh2d Anapc10 Abce1 Farsa Trir Nup93 Psme3ip1 Rspry1 Nfatc3 Smpd3 Ttc13 Gm47318 Gm18997 Dpagt1 Mpzl3 Gm48840 Gm17099 2310030G06Rik Gm17853 Pif1
Cep162 Snx14 Tmed3 Gm29395 1600029I14Rik Dnajc13 Pik3r4 ENSMUSG00000103103 Cox7b Sat1 Mrpl15 Slc9a2 Tgfbrap1 Stat1 Sgo2a Gm28981 Asb1 Gin1 Ppip5k2 Nme7 Blzf1 Gm47926 Rtn4ip1 Prdm1 Tbc1d32
Anapc16 Ascc1 ENSMUSG00000045391 Ctnna3 Gm15124 Gm15123 Dohh Uqcc6 Fbxo7 ENSMUSG00000097692 Nabp2 Gm26347 Pa2g4 Osm ENSMUSG00000083792 ENSMUSG00000096061 Sec24a Lyrm7os Pemt ENSMUSG00000084599 Crk Supt6 Sdf2 Suz12 Lig3
Gm11423 4930556N13Rik Zfp652os Scrn2 Osbpl7 Rab5c Map3k14 ENSMUSG00000078635 Gosr2 C130046K22Rik Gm9910 9530020I12Rik ENSMUSG00000113587 Arhgap5 Baz1a Gm20403 Mgat2 Rpl36al Mnat1 Max Gm47447 Ddx24 Ero1b Prpf4b ENSMUSG00000113170
Rnf44 Gm47194 Ice1 Rad17 ENSMUSG00000052293 ENSMUSG00000078941 Srek1 Gm32307 Slc39a2 Elp3 Bin3 Lmo7 ENSMUSG00000053821 Ropn1l Gm49208 Nipal2 Rnf19a St3gal1 Gm37042 Ndufa6 ENSMUSG00000098901 ENSMUSG00000116219 Cyp2d40 Gm49437 ENSMUSG00000116506
Mir484 Sdf2l1 Lsg1 Iqcg Rpl35a Pros1 Gm49590 Gm49603 Gm10791 Lnpep Pkmyt1 Tedc2 Pigq Kctd20 ENSMUSG00000117080 Ddr1 Flot1 ENSMUSG00000092460 Adgrf4 Ticam1 Gm17133 Strn Calm2 Thoc1 Ctnna1
Pcdhgb5 Ctsw Malat1 ENSMUSG00000108414 Snora57 1810009A15Rik Mir5136 Gm49416 Zfp91 Lpxn Gm44505 Mamdc2 Ccnj Frat2 Stn1 Gm13293 Stam Stamos Phpt1 Slc39a1-ps Ptpa St6galnac6 Cntrl ENSMUSG00000087187 Itgb6
Creb3l1 Accs Slc12a6 Fmn1 Bub1b Sppl2a Tmem87b Zc3h8 Gm38455 Plcb4 Apmap Acss1 Tbc1d20 Aar2 Wfdc5 Ythdf1 Gm15417 ENSMUSG00000105708 Ensa Acp6 St7l Capza1 Gm43607 ENSMUSG00000105331 Ube2d3
4930539J05Rik Ctbs Akirin2 Rigi Dcaf12 ENSMUSG00000085654 Alad Btf3l4 Zmym6 Ak2 Gmeb1 Wasf2 Gm13061 Tmco4 Srpk2 ENSMUSG00000105032 Il6 Tyms Hadha Hadhb Gm43312 Msantd1 ENSMUSG00000029089 C030018K13Rik Gm43363
Gm42602 Plac8 Aff1 Gm15446 Chfr Aimp2 ENSMUSG00000079109 Hmgb1 Brca2 Pon2 Slc35b4 Braf Malsu1 Spr Sec61a1 Gm44430 Il17rc Tmcc1 Gm43984 Aebp2 Klhl42 Amn1 Gm21814 Leng1 Napa
Vmn1r183 Smg9 Mir7048 Cyp2f2 Egln2 Proser3 Pmis2 Btbd1 Pcf11 Gm15774 Pagr1a Pagr1b Armc5 Rusf1 9430038I01Rik Rnh1 F7 Vdac3 Gm35021 Clcn3 Rab8a Gm16091 Gab1 Dnaja2 Cyld
Gm45294 Gm45711 Cmtm1 Sdr42e1 Zcchc14 Ccdc82 Zfp426 Pin1 Icam1 Rpusd4 Sir2l1 C2cd2l Ulk3 Nptn Cilk1 Rasa2 Col6a5 Ndufaf3 ENSMUSG00000092915 Mir191 Kif9 Csrnp1 Gm47122 Tmem42 Gm9856
Gm49323 Enox2 Ccnq-ps1 Rnf128 Actr1b Mir6349 Slc67a2 AI597479 Aox1 ENSMUSG00000089822 Raph1 Fastkd2 Mdh1b Septin2 Sept2 ENSMUSG00000103348 Ddx18 Slc35f5 Klhl20 Dcaf6 Mpc2 Pbx1 D730003I15Rik Traf5 Gm26879
A130010J15Rik A330023F24Rik Gm16897 Msl3l2 Ddit4 Herc4 Cabcoco1 Slx9 Cirbp Nfyb Gm48427 Gm33782 ENSMUSG00000112846 Tbk1 Shmt2 Inpp5j Snora9 Snhg15 Rufy1 Uqcrq Cdc42se2 Lrrc75a Mmgt2 Mybbp1a Ywhae
Nek8 Ccl9 ENSMUSG00000096205 Hoxb4 Nfe2l1 Acly Gm22378 Cdc42ep4 Gm11724 2810032G03Rik Nbas Heatr5a Eapp ENSMUSG00000096349 Pole2 Gm47545 Mthfd1 Gm47525 Gm38355 Slirp ENSMUSG00000079036 Snw1 Sp4 B3galnt2 ENSMUSG00000082396
ENSMUSG00000105839 Zfp184 Gm11280 H2bc4 H2ac6 Gm6093 Gm47916 Pak1ip1 A730081D07Rik Gm48581 Prxl2c Zfp738 Zfp273 Rps23 Naip6 ENSMUSG00000093898 Gm15913 Saysd1 Chchd1 ENSMUSG00000097577 Tasor Setdb2 Esco2 ENSMUSG00000057913 Ppp3cc
Tsc22d1 Gm49199 Klf5 Trps1 Mir1907 Sack1h ENSMUSG00000116125 Nfam1 Scube1 Lncppara Gtse1 Rnd1 Dnaja3 Snx29 Cpped1 Parl Rtp4 Xxylt1 Rmp64 Cblb Gbe1 Morc3 Hlcs Zfp40 Clcn7
Rab11fip3 ENSMUSG00000087693 Zfand3 Gm50019 C2 Mdc1 Rpp21 Foxp4 Slc30a6 Fam98a Cebpz Ndufaf7 Mta3 Usp14 Zfp24 Smim33 Ube2d2a Sec11c BC031181 Gm50313 Atp9b Zfp407 Timm21 Fbxo15 Rbm4
Snx15 Gm25855 Gm25894 Patl1 D930032P07Rik Cdc37l1 Sgms1 Ankrd2 Actr1a Calhm3 ENSMUSG00000099746 E030013I19Rik Gm38383 Ndor1 Ddx31 Gtf3c4 Nup214 Gm13565 Hat1 Ift70b Hipk3 Srp14 Sptbn5 Bloc1s6 Bloc1s6os
Shc4 Eid1 Slc24a3 Zfp937 Gins1 Rae1 Pkia Gm5103 ENSMUSG00000083538 Gm26771 Hax1 Gm19710 Tmod4 Bola1 Gm5544 Gm43157 Lamtor3 Gm43689 Gbp2 Ufl1 Aptx B4galt1 Bag1 Chmp5 Rnf38
Tdrd7 Rasef ENSMUSG00000085034 Pars2 Ttc4 Nrdc Tspan1 Prdx1 Zmpste24 Mycbp Rbbp4 Zbtb8os C1qa Ubr4 Padi4 Klhl21 Rnf207 Sri 5033403H07Rik Arap2 Atp10d Gm6116 Aldh2 Gm42879 Por
Fam20c Mafk Tecpr1 Gm43267 Arpc1b Uspl1 Mm2pr Ndufa5 Asb15 Gcc1 Mrps33 Pals2 Vamp8 Mat2a Particl Gcfc2 Mrpl19 Tet3 Uba3 ENSMUSG00000098674 Nop2 Gm44190 Ddx47 ENSMUSG00000089636 Relb
Cblc Mir9769 Kctd15 2610021A01Rik Zfp788 Mphosph10 Mcee Gm44532 Gdpgp1 Hikeshi Trim21 Dennd2b Wee1 Ppp4c Cd2bp2 Zfp764l1 Krtap5-22 Gm10060 Erlin2 Kxd1 Pik3r2 ENSMUSG00000100691 Pgls Gm45823 Fbxw9
A230103J11Rik Cbfb Ripor1 Nutf2 ENSMUSG00000110586 Edc4 ENSMUSG00000090217 Cdt1 Gm45746 Pus3 Gm48710 Kmt2a ENSMUSG00000110773 Gm39336 Gm16131 Usp3 Tcf12 Gm27211 Mei4 Sh3bgrl2 Gm25417 Gm37563 Manf ENSMUSG00000090207 Hyal3
Plcd1 Pim2 Gk Eda2r Gdpd2 Phf8 Rb1cc1 ENSMUSG00000090031 Tram1 ENSMUSG00000104365 ENSMUSG00000093956 Pask Ppp1r7 Thap4 Rab7b Rab29 Lad1 Zfp281 Platr23 Aspm Gm25663 Lamc2 Dhx9 Scyl3 ENSMUSG00000091993
Nvl Mia3 Afg1l Pdss2 Gm47392 Gm22503 Ddx21 Gm47257 Egr2 Adat3 Scamp4 Krr1 Rab21 ENSMUSG00000112301 Ormdl2 Sarnp Bloc1s1 Limk2 Lif Zmat5 Uqcr10 Lcp2 Phykpl Nhp2 Drg2
Ubb ENSMUSG00000087120 Hs3st3b1 Cox10 ENSMUSG00000087497 Pfn1 Mir6926 Bcas3os2 Supt4a Nr1d1 Grb2 Cenpo Ptrhd1 Ldah Lpin1 Sntg2 Nfkbia Sec23a Rps29 ENSMUSG00000099021 ENSMUSG00000106279 Lrr1 9330151L19Rik Gm49383 Dnaaf2
Pygl Gm8075 Plekhg3 Fos Serpina3f Tex22 Mtr Gm18881 Eci2 Gm48703 Snrnp48 Gm25394 Mir6369 Gm46419 Zfp493 Pdcd6 Zfp825 Gm49763 ENSMUSG00000114522 Wdr41 Enc1 Fcho2 Dimt1 Gm48879 Gm2237
ENSMUSG00000093034 ENSMUSG00000089241 Ankrd28 Rnase1 Dcaf11 Ebf2 Lcp1 Ccdc122 Lacc1 Gm41231 Nup155 Lmbrd2 Skp2 Ywhaz Ncald Gm49452 Samd12 Enpp2 Ndufb9 Tatdn1 Vps28 H1f0 Gm49544 Pced1b Ccnt1
ENSMUSG00000091050 Tmt1a Tns2 Tarbp2 ENSMUSG00000116847 Wdr53 Fbxo45 Rabl3 Gtf2e1 Hgd Nrip1 Usp16 ENSMUSG00000116927 Map3k4 4732491K20Rik Pdcd2 Pkd1 Hagh Gm16196 Srsf3 Cmtr1 Gm26549 Gtpbp2 Tfeb Thada
Mtpap Arhgap12 Kif5b ENSMUSG00000117519 Pik3c3 Hars1 Hars2 Tmed7 Eif1a Phax Aldh7a1 Marchf3 Dynap Mapk4 Gm18978 Adnp2 4930592I03Rik Pten Kazald1 1700054A03Rik Eif3a Frmd4a ENSMUSG00000102553 Npdc1 Paxx
Snhg7os Gm13397 Gtf3c5 Psmd5 Stom Zbtb6 Rabgap1 Ttc21b Dph6 Gm13972 Rpusd2 Pank2 Tmem230 Plagl2 Cdk5rap1 Rnf114 Gm30074 Gm37685 Gm37256 Golim4 Etfdh 4930579G24Rik Fdps Efna1 Rtca
Sec24d ENSMUSG00000099114 ENSMUSG00000106024 Tmem68 Tgs1 Cpne3 Manea Rgs3 Tnfsf8 Lurap1l Fggy Itgb3bp Oma1 Acot11 Yipf1 Smap2 Ifnlr1 Mtor ENSMUSG00000086606 Espn Rsbn1l A630072M18Rik 4930584F24Rik Cenpa Nrbp1
Gm9970 AI839979 Anapc4 ENSMUSG00000089809 Thoc2l Mtf2 Cit Gm42838 Elfn1 Tnrc18 Gm43378 Atp5mf Lnx2 Slc46a3 ENSMUSG00000082036 Tmem140 Snx10 Hoxa3 Gm28308 Gm44185 ENSMUSG00000108098 Slc41a3 Lmcd1 Rad52 ENSMUSG00000097831
Tpi1 Ing4 Gm44597 Ccnd2 4933406J09Rik Gm44013 Gm31108 Etfrf1 Dnai7 Stk38l Zfp954 Gm44697 Qpctl Rtn2 Prx Ech1 1700020L13Rik Nfkbid Tmem147 Tmem147os Cebpg Gpatch1 Etfb Etfbl Akt1s1
Mir707 Rps11 Snrnp70 Gm45101 Mrps11 Mrpl46 Prc1 Zfp592 Ccdc89 Alg8 Slco2b1 Spcs2 Xrra1 Trim68 Atxn2l Apobr Sgf29 2510046G10Rik Bag3 Cd151 Nadsyn1 Gm21769 Atp7b Alg11 Mak16
Ubxn8 Eri1 Gm10033 Zfp963 Cope Ddx49 Ifi30 ENSMUSG00000110575 Ccdc124 Mir8111 Calr ENSMUSG00000087685 Siah1a ENSMUSG00000074178 ENSMUSG00000110524 Nlrc5 Gm26493 Pard6a Acd Pskh1 Esrp2 1810019D21Rik Crispld2 Cog2 Nrp1
Mir1903 Gm10720 Gm10717 Cwc15 Kdm4d Ccdc159 Tmem205 Nnmt Gm47175 Snx33 Commd4 ENSMUSG00000095956 Lrrc1 Cdc50a Ttk Ube3d U2surp Gm28424 Cdc25a Cmtm7 Gm47097 2010315B03Rik Bmp15 1810030O07Rik Mcts1
ENSMUSG00000081395 2810403D21Rik Brwd3 Tbc1d8b Sdhaf4 ENSMUSG00000102495 Gm10222 Gm28439 Gm28438 Gm28437 Slc40a1 Osgepl1 Sf3b1 Nbeal1 ENSMUSG00000086009 Idh1 ENSMUSG00000093843 Dnpep Irs1 Cab39 Capn10 ENSMUSG00000101952 St8sia4 Actr3 Arl8a
2810414N06Rik Rgsl1 Rrp15 ENSMUSG00000097784 Lpgat1 Lamb3 Ipcef1 Gm20655 Mir6905 Tcf3 Gadd45b Dtx3 F420014N23Rik Spred2 ENSMUSG00000085665 Prorsd1 ENSMUSG00000085165 Mtif2 Garin3 Sqstm1 Vdac1 Hint1 Atox1 Cyb5d1 Naa38
4933427D14Rik Gm57849 Txndc17 Vps53 Flot2 Gm11192 Ccnq Dhx40 Cox11 Stxbp4 Utp18 Mbtd1 Atp5mc1 Cdk5rap3 D030028A08Rik Mlx Dhx8 Kansl1 Ddx5 Cacng4 Llgl2 Prpsap1 Mfsd11 Srsf2 Usp36
Tex19.1 2900045O20Rik Taf1b ENSMUSG00000113933 Gm47488 ENSMUSG00000105788 Mir5135 Ptgr2 Eif2b2 Ubr7 Gon7 Gm28051 Gm20604 Eif5 5033406O09Rik H4c2 ENSMUSG00000075029 Gm37698 Higd2a Nop16 Tmed9 Spata31d1e Zfp712 ENSMUSG00000114516 Zfp874a
Gm38307 Sdha Ccdc127 ENSMUSG00000112964 Ell2 Rfesd Arrdc3 Naip5 Elovl7 Ube2e2 Arhgef3 4930527F14Rik Gm41144 ENSMUSG00000053588 ENSMUSG00000093744 ENSMUSG00000089733 Gm23622 Gm48931 Mir5130 Kctd12 4930449E01Rik Ggact 4930594M22Rik Dab2 Trio
Vps13b Azin1 Gm49077 Nol12 Zc3h7b Xrcc6 Ttll12 Asb8 ENSMUSG00000090500 ENSMUSG00000115912 Zfp740 Hoxc5 Ubn1 Gm6305 Lztr1 Arvcf ENSMUSG00000087556 Mir8095 Gm46545 Mir3081 Zbtb11 Tomm70a Nsun3 Setd4 Gm49797
Tmem242 Sft2d1 Gm49987 Prkn Pacrg Zfp53 Chtf18 Rpusd1 Cyp4f40 Gm20547 Xpo5 Cnpy3 AI661453 Dus3l Gm15641 Yipf4 Prepl Camkmt Gm7400 Snrpd1 Cabyr Sil1 Gm50149 Srfbp1 Gm45871
Znhit2 Stip1 Stx5a Fam111a Spata6l ENSMUSG00000100075 Gm9895 2310034G01Rik Arl3 Sfxn2 Gsto2 Upf2 Lhx3 Tbc1d13 Zbtb26 Plekha3 Arfgap2 Large2 Abtb2 ENSMUSG00000076234 Gm29232 ENSMUSG00000082350 Zc3h6 6820408C15Rik Zcchc3
Eif2s2 Rbl1 Ywhab Zfp335 Slc9a8 Dido1 Gid8 Mir7008 Plk4 Serp1 Eif2a ENSMUSG00000106553 Gm16000 ENSMUSG00000074513 Mettl25b Isg20l2 Ash1l Dap3 Mtx1 Shc1 Prune1 Vtcn1 Gm12499 Trmt13 Slc72a1
ENSMUSG00000106125 Snx7 Pkn2 9530052C20Rik Trp53inp1 Fsbp Ube2r2 Pigo ENSMUSG00000087142 Tln1 Creb3 Ptbp3 ENSMUSG00000046145 Jak1 Plpp3 Gm8439 Utp11 Pef1 Srsf4 Eya3 ENSMUSG00000103366 Ube4bos2 Aurkaip1 Krit1 Ankib1
Rbks Babam2 Nelfa Grpel1 2210406O10Rik Gm42983 Dck Rchy1 Thap6 Art3 Mrpl1 Pcgf3 Wsb2 Gm43019 Mblac1 Zfand2a Brat1 Usp42 Rpl21 Samd9l Aass Lrrc61 Mturn Gm28402 Gm44050
Mrpl53 ENSMUSG00000087578 Nat8f7 Tmf1 C1rl Gapdh ENSMUSG00000030337 Gm43931 Irf2bp1 Kcnn4 ENSMUSG00000108523 Mia Gm21983 Map3k10 Zfp850 Gm44710 Acp7 Wdr62 ENSMUSG00000093153 Nr1h2 ENSMUSG00000094218 Arrdc4 Arpin Clns1a Rsf1os2
Stard10 Mical2 Rassf10 Bmal1 Nsmce1 Abraxas2 Ing1 Slc9d1 Dcun1d2 ENSMUSG00000107742 ENSMUSG00000098322 6820431F20Rik Nek5 Smim19 Slc20a2 Rnf122 ENSMUSG00000110374 Gtpbp3 Mvb12a 4921524J17Rik 1700051O22Rik Gpt2 ENSMUSG00000097194 Fhod1 Atp6v0d1
ENSMUSG00000104168 Txnl4b Dhx38 ENSMUSG00000098109 Zc3h18 Tcf25 Mre11a Ankrd49 Smarca4 Glb1l3 Ddx25 Arhgef12 Gm30373 Usp2 Cep164 Ppcdc Myo9a Sltm Arpp19 Sack1b Gm22938 4930429F24Rik Gk5 Mrps22 Armc8
Amt Ip6k2 Setd2 Gorasp1 Ttc21a Rpgr F8a Fgf16 Hmgn5 Tmem70 Ly96 Nck2 Rps27a-ps1 Cyp20a1 ENSMUSG00000102140 Rpe Gm37930 Rpl37a Cnppd1 Stk11ip Epha4 Gm28386 Hdac4 Tmem177 Plekha6
Gm4258 Edem3 Fam20b Dusp12 Gm26620 Ncstn Copa ENSMUSG00000088562 Gm48728 Arhgap18 Dse Ranbp2 Edar Agpat3 ENSMUSG00000112623 Tcp11l2 Ndufa12 Gm15663 ENSMUSG00000112417 Ctdsp2 Gls2 Gm31793 ENSMUSG00000087111 Sfi1 Meis1
Cct4 Fbxw11 Cdkl3 Trpv2 Ndel1 Wrap53 ENSMUSG00000072768 Spag7 Rilp ENSMUSG00000064540 Snord4a Rab34 Nlk 5730455P16Rik Ccl2 Cct6b Zfp830 Heatr6 Bcas3 Luc7l3 Pdk2 ENSMUSG00000085578 4833417C18Rik Tbkbp1 Erbb2
Mien1 Smarce1 Krtap9-22 Lsm12 G6pc3 Fzd2 Cep95 Bptf ENSMUSG00000099630 Nt5c Mrpl38 Evpl Snhg16 Timp2 Cbx8 Chmp6 Dus1l Rab10os Ttc32 Ccdc71l Dock4 Strn3 Rdh11 Gm47681 Batf
H4c11 Wrnip1 Psmg4 Gm48707 Secisbp2 Qng1 Dapk1 Fancc Slc71a2 Erap1 Iqgap2 Ptcd2 Mrps27 Gm47533 Il6st Ndufs4 Anxa11 Tep1 Gm26782 Mettl17 Or10g1b Lrp10 ENSMUSG00000115767 Mtmr9 Msra
Fbxo16 Bnip3l Ccar2 Wbp4 Sugt1 Rap2a Golph3 Gm15941 Atp6v1c1 Mtbp Gm37947 Gsdmc4 BC024139 ENSMUSG00000097085 Polr2f 1700088E04Rik Pick1 Gm49486 Mrtfa Pheta2 n-R5s41 Tspo ENSMUSG00000067870 Kansl2 Smarcd1
Hnrnpa1 Glyr1 Pdxdc1 Gm18769 Igf2bp2 A230028O05Rik ENSMUSG00000116617 Rnf168 Slc49a4 Ndufb4 Slc35a5 Arl13b ENSMUSG00000102562 Psmg1 C2cd2 4930506C21Rik Bicdl2 Hcfc1r1 Thoc6 Tsc2 Nthl1 Rpl3l Fahd1 ENSMUSG00000088022 ENSMUSG00000117084
Mtch1 Brd4 H2-K1 Ehmt2 H2-Q7 Vegfa ENSMUSG00000117287 Pex6 Sgo1 Plin3 Lama1 Ypel5 Birc6 Gemin6 Map4k3 ENSMUSG00000054957 ENSMUSG00000117361 Rock1 ENSMUSG00000097440 Rnf125 Brd8 Kif20a Dele1 1700086O06Rik Dtwd2
Gm16283 Gnal Chmp1b Gm50169 Mex3c ENSMUSG00000024869 Nudt8 4833408A19Rik Rbm14 Gm21992 Cdca5 Zfpl1 Dnajc4 Uqcc3 B3gat3 Gm50268 ENSMUSG00000069554 Hif1an Taf5 Dclre1c Gm13185 Gata3un Fbh1 Man1b1 Sec16a
Snora17 B3galt9 ENSMUSG00000084938 4930555B11Rik Phospho2 Cfap210 Fnbp4 Hypk Serinc4 Sord Gm10762 Psmf1 Rbm39 Pcif1 Mocs3 Dpm1 ENSMUSG00000093752 Nfatc2 Ogfr Dnajc5 Prpf6 Mrps28 Prkci Abhd18 Gm2011
4931440P22Rik Il12a Cd1d1 Crabp2 1700113A16Rik Smg5 Trim46 Cks1b Ltap1 Gm53012 Jtb Slc39a1 Slc27a3 Ints3 ENSMUSG00000106431 H2ac18 Gm20634 Sec22b Gm15999 Rhoc Taf13 Gm43646 Gm11827 Ccdc107 Rmrp
Tomm5 Gm12578 Haus6 Gm12681 Coa7 Tmem69 C530005A16Rik Tmem53 Armh1 Gm24352 Ctps1 Dnali1 Snip1 Trappc3 Gnb1 Gm15730 Armc10 Fbxl13 Napepld 5031425E22Rik Abcb8 Abcf2 Eif2b4 Snx17 Nop14
Grk4 Trmt44 Lias Rpl9 Cox18 Ccng2 ENSMUSG00000098711 Klhl8 Myo1h Gm13839 Cdk2ap1 Psph Cct6a Vkorc1l1 Gtf2i Bcl7b Mad1l1 Zfp655 ENSMUSG00000106764 Lsm8 ENSMUSG00000106874 Mtpn Trbv1 Gm38276 Rny1
9130019P16Rik Krcc1 Mir8112 Rmnd5a Rnf103 Polr1a Ptcd3 Hk2 Ino80b ENSMUSG00000107458 Raf1 ENSMUSG00000107994 Ptpn6 Cd9 Tead4 Gabarapl1 ENSMUSG00000097675 Zfp128 Zscan22 Chmp2a ENSMUSG00000097266 Clptm1 Phldb3 Bckdha Plekhg2
Gm44702 Hnrnpl Gm26920 Zfp566 Gm12758 ENSMUSG00000086526 1700008O03Rik ENSMUSG00000074141 Fuz Irf3 Sphk2 Rpl18 Tubgcp5 1810049I09Rik Ccdc90b Ddias Prcp Rsf1 Aamdc Gm22504 Mrpl17 Rras2 Cog7 Gm44987 Gm17137
Sult1a1 Zfp553 Zfp747 Zfp688 2310057M21Rik Edrf1 Zfp958 ENSMUSG00000110530 Ppp2cb Gsr AI429214 Csgalnact1 Zfp869 Gm20422 B3gnt3 Lsm6 Elmod2 Ndufb7 Gipc1 Ddx39a ENSMUSG00000106513 Rbl2 Matcap1 ENSMUSG00000110611 Meak7
Klhdc4 ENSMUSG00000077421 Slc7a5 Mir7237 Acsf3 Gm39271 ENSMUSG00000110498 1700019J19Rik Fut4 Qtrt1 Gm16853 Acad8 Thyn1 ENSMUSG00000111511 Il10ra Rdx Senp8 Dennd4a Ca12 ENSMUSG00000111820 Tent5a Atp1b3 Alas1 Rassf1 Rbm6
4930447F24Rik Dalrd3 Azi2 Trak1 Rpl7-ps9 Yipf6 Psmd10 Atg4a Imp4 Vma22 Wdr75 Sumo1 Eef1b2 Ndufs1 Gm16076 Gm16092 Gm7592 Gm55258 Dis3l2 Gm38277 Cops9 Gm29427 Eif2d ENSMUSG00000102055 Zbed6
Zc3h11a Chi3l1 Ppp1r12b Camsap2 Tomm40l Pex19 Taf1a ENSMUSG00000097416 ENSMUSG00000094131 Gm15867 Irf6 Il22ra2 Ahi1 Traf3ip2 Sgpl1 Gm48086 ENSMUSG00000052426 Syde1 ENSMUSG00000112021 Polrmt Wdr18 Gpx4 Oaz1 Slc39a3 Dapk3
BC025920 Polr3b ENSMUSG00000097309 Cdk17 Gm18391 Tmtc2 Glipr1 Cct2 ENSMUSG00000112237 Pip4k2c Timeless Etaa1 ENSMUSG00000086468 Ugp2 Gm12043 Mat2b Med7 Gm12174 Snord49b Snord49a 2410006H16Rik Pmp22 Gas7 Myo1c Ssh2
Rad51d Taf15 Gdpd1 Gm11479 Prr15l Gm12352 Rara Stat5a Psmc3ip Rdm1 ENSMUSG00000065767 4930417O22Rik Mtnap1 Vcf1 Kctd2 Atp5pd Nup85 Recql5 Sap30bp Septin9 Tnrc6c Birc5 Pycr1 Cybc1 Rab40b
